Organism: Homo sapiens
Source: KEA3, The Kinase Library library
Content: substrates predicted from peptide-array kinase motifs

Predicted substrates (661):
ABLIM3, ACVR2A, ADD1, ADRB1, AHDC1, AKAP17A, AMPH, AMT, ANAPC1, ANAPC2, ANK1, ANKRD17, ANKRD34A, APBA1, APC, AQP5, ARHGAP23, ARHGAP35, ARHGAP45, ARHGAP9, ARHGEF18, ARHGEF37, ARHGEF40, ARHGEF5, ARHGEF6,
ARID1A, ARID1B, ARID5B, ARL6IP6, ASAP1, ASAP3, ASCL2, ASH1L, ATN1, ATXN2, ATXN7L2, AUTS2, BAG3, BAHCC1, BAIAP2L2, BAP1, BCL2L11, BCL3, BCL7C, BCLAF1, BHLHE40, BICD1, BICD2, BICRA, BOD1L1,
BOP1, BPTF, BRCA1, BRF2, BRPF3, BRSK1, BRSK2, BTBD10, BTBD7, C2CD3, CADPS, CAMSAP2, CAMSAP3, CARD11, CARHSP1, CASKIN1, CASP9, CASS4, CBARP, CBL, CC2D1A, CCAR2, CCDC187, CCDC6, CCDC61,
CCDC71L, CCDC74A, CCDC74B, CCDC9, CCNF, CCNL1, CCNO, CCSAP, CD244, CDC23, CDC7, CDCA5, CDK12, CDK13, CDKL5, CENPA, CENPI, CEP350, CHD8, CHERP, CHST14, CIRSR, CLINT1, CLIP1, CLSPN,
CNOT12, CNTLN, COASY, COL14A1, COL17A1, COL4A2, CPAP, CPEB4, CPNE5, CRACD, CRACDL, CREB3L2, CREBZF, CROCC, CSPP1, CTAG2, CXCL16, CYS1, DAB2IP, DBN1, DCAF10, DCHS1, DCP1A, DCP1B, DERPC,
DESI1, DGKQ, DGKZ, DISP2, DLG4, DLG5, DMWD, DNAAF2, DNM1, DNM3, DNMBP, DNPEP, DOK2, DOT1L, DRD4, DTX3L, DUSP28, DYRK2, E2F4, EFCAB7, EFNB2, EIF4EBP2, EIF4ENIF1, ELF1, ELF4,
ELK3, EMD, EMSY, ENOX1, ENOX2, EOMES, EP300, EPB41L2, EPC1, EPS8L3, ERMP1, EXD2, EXO1, EXPH5, EZH2, EZHIP, FAAP100, FAF1, FAM117B, FAM161A, FAM178B, FAM53C, FANCM, FASN, FAT2,
FAT4, FBRS, FBXO46, FCHO2, FHDC1, FILIP1, FILIP1L, FKBP15, FLCN, FMNL1, FOSL2, FOXL2, GAREM1, GAS2L1, GATAD2A, GATAD2B, GFI1, GFPT1, GFPT2, GIGYF2, GLI2, GMIP, GNAS, GON4L, GON7,
GPATCH8, GPRIN1, GPSM3, GRAMD1B, GRM5, GSE1, GSS, GTF2F1, GTF2I, HABP4, HAUS6, HDAC4, HDAC5, HDAC9, HEATR5A, HELZ, HERC1, HERC2, HEYL, HIC1, HIRIP3, HIVEP2, HJURP, HMGB1, HNRNPU,
HNRNPUL1, HNRNPUL2, HOXD9, HPS3, HPS5, HR, HSF1, ICE2, IFIH1, IFNAR2, IFT88, INO80B, INO80C, INO80E, INPP5E, INPPL1, INTS8, IRAK3, IRF2BP1, IRF2BP2, IRF2BPL, IRS2, ITPKA, ITPKB, JMJD1C,
KALRN, KANK2, KANK3, KANSL3, KATNA1, KBTBD11, KCTD2, KCTD3, KDF1, KHNYN, KIAA1217, KIAA1671, KIF19, KIF1A, KIF1B, KIF1C, KIF24, KIF26A, KIF26B, KIF7, KIR3DL1, KLF10, KLF11, KLF3, KMT2B,
KMT2C, KMT2D, LARP1, LARP4B, LCP2, LHX2, LIN37, LMOD2, LRBA, LRCH4, LRRC1, LSM11, LSP1, MAGIX, MAP1A, MAP1S, MAP2, MAP2K1, MAP3K1, MAP3K21, MAP7, MAP7D1, MAP7D2, MAP7D3, MAST2,
MAST3, MAST4, MED1, MED12, MED12L, MED13, MED26, MED9, METTL14, MICAL3, MICALL2, MIER1, MINDY4, MKI67, MLLT6, MLXIPL, MNX1, MON1A, MORC2, MPLKIP, MSANTD2, MSL1, MSL3, MSX1, MTCL1,
MTCL2, MTHFR, MTSS2, MTX1, MYBPC2, MYCBP2, MYLK2, MYO16, MYPN, MYRF, NAB2, NAIP, NAPRT, NBEA, NCBP3, NCF2, NFATC1, NFATC3, NFATC4, NFIX, NHSL1, NIBAN2, NIBAN3, NIPBL, NKX2-5,
NLGN2, NOCT, NR1H3, NSD1, NSMCE4A, NUMA1, OBSCN, OCIAD1, OIP5, OTUD5, PABIR1, PAGR1, PAK4, PALD1, PALLD, PALMD, PAN3, PARD3, PARP4, PATL1, PBRM1, PCDH1, PCDH17, PCLO, PCM1,
PCNX3, PCYT1A, PCYT1B, PDE3B, PDLIM2, PER1, PHF1, PHF12, PHF20, PHLDB1, PHLDB2, PHLPP1, PHRF1, PKN3, PKP4, PLEKHA4, PLEKHA5, PLEKHG2, PLEKHG5, PLEKHG6, PLEKHH2, PLEKHN1, PLEKHO2, PLK4, PML,
PNISR, POLH, POLL, POLR1C, POLR2B, PPFIBP2, PPIL6, PPM1J, PPME1, PPP1CA, PPP1CB, PPP1CC, PPP1R10, PPP1R13B, PPP1R13L, PPP1R14A, PPP1R15A, PPP1R18, PPP1R1A, PPP1R1B, PPP1R1C, PPP1R35, PPP2R3A, PPP6R2, PRDM1,
PRKAG2, PROB1, PRP4K, PRR11, PRR36, PRRC2A, PRRT3, PRRT4, PTCH1, PTDSS2, RABGAP1L, RAD21, RAD54L2, RALGAPA1, RALY, RAP1GAP2, RASIP1, RASL11A, RBBP8, RBM12B, RBM14, RBM15, RBM17, RBM20, RBM39,
RBM47, RELB, REM2, RERE, RETREG2, REV3L, REXO1, RIF1, RILPL2, RIMBP2, RIPK1, RIPOR1, RLF, RLIM, RNASEH2A, RNPS1, ROBO1, RPAP1, RPS6KA4, RPS6KB2, RPUSD1, RSPH3, RSRC2, SAC3D1, SACK1B,
SACK1H, SAMD1, SAP130, SARAF, SCAF1, SCAF11, SCAP, SCARF2, SCRIB, SCX, SEC24B, SEH1L, SELENON, SEMA4C, SEMA6B, SEPTIN9, SETD1A, SETD2, SETD5, SGIP1, SH2B2, SH3BP1, SH3KBP1, SHANK1, SHANK2,
SHANK3, SHB, SHKBP1, SHROOM2, SHROOM3, SIK1, SIPA1, SIPA1L1, SIPA1L2, SIPA1L3, SIRT6, SKI, SLBP, SLC38A12, SLC9A4, SLCO4A1, SLX4, SMAD9, SMARCA2, SMARCC1, SMARCC2, SND1, SNIP1, SNPH, SNW1,
SNX11, SNX16, SOBP, SOX5, SPECC1L, SPEG, SPEN, SPINDOC, SPOP, SPTBN1, SRCAP, SRRM1, SRRM2, SRSF2, SRSF6, SSH2, STRIP2, SUDS3, SYAP1, SYDE1, SYN1, SYNE4, SYNM, SYNPO, SYNPO2,
SYNPO2L, SYT17, SYTL1, TAF3, TAF9, TAGAP, TAL1, TANC1, TANC2, TASOR2, TBC1D17, TBC1D9, TBKBP1, TBX18, TBX2, TBX21, TENM4, TEP1, TGIF1, TGM2, THAP7, THRAP3, TLCD2, TLE2, TLK1,
TMEM131, TMEM201, TMEM259, TMIGD2, TNIP1, TNK2, TNKS, TNRC18, TNRC6A, TNRC6B, TP53BP2, TPRN, TPX2, TRA2A, TRA2B, TRIM11, TRIM2, TRIM3, TRIM36, TRIO, TRIOBP, TROAP, TRPC6, TRPS1, TRRAP,
TSC22D4, TSHZ2, TTC7A, TTC9, TTF2, TTN, TXNRD3, UBA6, UBAC1, UBR4, UBR5, UHRF1, ULK1, UNC13B, UNC45A, USB1, USP20, USP28, USP36, USP8, VCY, VCY1B, VGF, VPS13D, VRK3,
WAC, WAPL, WASF1, WDR4, WDR7, WIPF1, WIZ, XIRP2, YJU2B, YRDC, YTHDC1, ZBED4, ZBTB46, ZC3H12A, ZC3H13, ZC3H4, ZFHX3, ZFP36, ZFP91, ZFPM1, ZMYM3, ZNF142, ZNF212, ZNF219, ZNF318,
ZNF408, ZNF469, ZNF513, ZNF521, ZNF574, ZNF628, ZNF638, ZNF777, ZRSR2, ZSCAN29, ZZZ3

Kinase: DYRK1A (dual specificity tyrosine phosphorylation regulated kinase 1A)
